Organism: Homo sapiens
Source: Enrichr library ARCHS4 TFs Coexp
Set type: genes whose expression correlates most with the named gene across public RNA-seq samples
Resource: http://amp.pharm.mssm.edu/archs4

Genes (299):
MTCO1P25, OPHN1, RP11-566K19.12, ZNF766, SLC9A4, KCTD19, ZSWIM1, KAT7, SCAND2P, KB-1980E6.2, MORN3, MACROD2, ZNF716, PDE4C, FAAP24, DAPK2, PDCD6IPP2, ZNF347, MRPS17P1, ZDHHC24, RP11-484L7.2, CNR2, XKR4, CDKL5, RNFT2,
ADAMTS4, PPARA, ZNF527, PCDHB1, PCDHA4, TBC1D8B, IDO2, HMGB1P39, ZNF99, IZUMO2, CACNA1A, ZNF844, ORC6, TERB1, CFAP92, AL049794.1, ZNF713, BNIP3P28, ZNF674, CATSPER2, RP11-484L7.1, C2CD3, XPNPEP3, ACOT11, RP1-34L19.1,
GRAMD4P3, AP1M1, GTF2IRD2, ZNF345, TMEM213, SLC27A5, CFAP97D1, MOGAT3, SHISA9, YIPF4, LINC02210, PLEKHD1, TFAP4, RHD, RP1-296G17.3, CHRNA7, AGO3, ZNF793, ZNF268, KPNA5, CHST12, ZNF283, ZNF556, CTD-2521M24.4, ZNF264,
SCLY, FAM221A, NMNAT1, CYB5R5, GBP1P1, RP11-503N18.5, SLC35E3, AP005901.1, NPFFR1, CCNB3P1, ZNF665, CEACAM22P, CEP43, TSLIG3C, C4orf36, FBXO27, RP11-270M14.1, ZNF688, TMEM192, ZKSCAN3, ZNF835, ADAMTSL3, FBXL18, ZBTB8B, MGC2752,
ZNF850, U2AF1L4, PEX26, PTGIR, NSRP1, RP11-208P4.1, ZNF333, TRIM72, ORC4, MARVELD3, LRRC57, AC013474.4, ZNF891, NOL9, KIR3DX1, SLC28A2, RP11-153M7.3, AL354828.2, DOCK8-AS1, MPLKIP, SLC36A2, ZNF791, RP11-160A9.3, AAMDC, RP11-229P13.2,
LRRC74B, F2RL3, RASGRP3, WTIP, YWHAQP5, ASB18, MYO3B, RP11-473P24.2, PSPN, RP11-390M11.1, ZBTB20, OPA3, ZNF397, ZNF774, CLN3, RP11-153I24.5, CMC2, ZNF382, PDE12, XKR9, CFAP299, RP11-15G8.1, MTHFD2P1, RP11-586D19.1, DMAC2L,
HERC2P5, PCDHGA6, IBA57, SPIRE2, NICN1, RP11-617J18.1, MPV17L, NEK8, TRIM41, OLA1P3, ALG14, METTL21A, LRMDA, SPC25, ZNF562, APOOL, ZBTB8A, RP11-339B9.1, DISP2, DHODH, CYSLTR1, TCEANC2, SUZ12P1, C2orf81, FBXO48,
STPG1, TMEM145, CTC-281F24.3, LYPD5, RGS12, SPINK9, EFCAB11, MAS1, USHBP1, HNRNPA1P54, AC156455.2, RP11-307A17.2, ZNF445, FAM153CP, LYRM4, PGBD4, PDZD7, KCNG4, SLITRK5, TLCD2, NOS1, HERC2P8, FBXL20, P2RX5-TAX1BP3, AP4S1,
SPATA17, RP11-111M22.2, ZNF8, C15orf40, SLC26A8, LRTOMT, FER1L5, SLC25A16, FAM197Y9, ZNF554, CCDC122, NDUFV3, TSPAN10, RP11-286N22.8, PCNX2, RP4-701O16.5, MCF2L2, POLN, ZNF26, GEMIN6, CA5A, METTL2B, RP11-77H9.1, KIF6, NEK5,
CDKL1, ZNF383, ABCC9, MGAT4C, ZNF506, SRGAP1, ADGRD2, TOGARAM2, ONECUT3, WDPCP, C5AR2, CHST5, LCTL, CTB-134H23.3, ZSCAN31, ACBD7, TMEM212, RPS6KA5, RP11-570L14.1, AC111200.2, MARVELD2, ZBTB25, AC110926.4, MTO1, CCT6B,
OLA1P2, RP5-1000K24.2, NUGGC, PRR19, L2HGDH, CHST6, AC016712.1, BTBD7P1, RILPL1, C1orf167, C2orf92, TAF8, RSKR, HYKK, ZNF788P, RPP14, SSTR2, SLC25A45, TMPRSS11BNL, ZNF320, AFG2A, AFMID, ACSM5P1, RP11-354K4.1, KLF2P4,
SAG, PLA2G4C, SPRYD4, RP11-93O17.2, TSSC2, ZNF969P, SENP7, CMB9-22P13.1, BCAS4, SPACA6, RP11-331G2.6, CNKSR3, NIFKP4, KLHL33, TRIM73, PDE11A, PCDHA9, SHOX, PKD1L2, HCAR1, NKAP, ATP1A4, FUT1, FTO

Set: ZNF70 human tf ARCHS4 coexpression
